Gene list: 16548883-Table1
Species: Homo sapiens
Database: Harmonizome dataset GeneSigDB Published Gene Signatures
Study: PMID:16548883
Link: http://genesigdb.org/genesigdb/signaturedetail.jsp?signatureId=16548883-Table1
Set type: PubMedID
Association: gene-PubMedID associations by PubMedID of publication reporting gene signature
Measurement: association by data aggregation

Genes (58):
- INSR (insulin receptor)
- PIM2 (Pim-2 proto-oncogene, serine/threonine kinase)
- HSPA8 (heat shock protein family A (Hsp70) member 8)
- NKX2-5 (NK2 homeobox 5)
- EIF4A2 (eukaryotic translation initiation factor 4A2)
- NPC2 (NPC intracellular cholesterol transporter 2)
- DCLK1 (doublecortin like kinase 1)
- TPT1 (tumor protein, translationally-controlled 1)
- RTN4 (reticulon 4)
- PBX3 (PBX homeobox 3)
- MIF (macrophage migration inhibitory factor)
- CHEK1 (checkpoint kinase 1)
- CCT8 (chaperonin containing TCP1 subunit 8)
- XPR1 (xenotropic and polytropic retrovirus receptor 1)
- SNX2 (sorting nexin 2)
- GTF2F1 (general transcription factor IIF subunit 1)
- ATP5MC3 (ATP synthase membrane subunit c locus 3)
- DKC1 (dyskerin pseudouridine synthase 1)
- NAP1L3 (nucleosome assembly protein 1 like 3)
- TPMT (thiopurine S-methyltransferase)
- BNIP3 (BCL2 interacting protein 3)
- RER1 (retention in endoplasmic reticulum sorting receptor 1)
- TGFA (transforming growth factor alpha)
- DDX5 (DEAD-box helicase 5)
- RB1 (RB transcriptional corepressor 1)
- TAP1 (transporter 1, ATP binding cassette subfamily B member)
- CYP2C19 (cytochrome P450 family 2 subfamily C member 19)
- ADH6 (alcohol dehydrogenase 6 (class V))
- RPL37A (ribosomal protein L37a)
- APOB (apolipoprotein B)
- FKBP1A (FKBP prolyl isomerase 1A)
- H1-10 (H1.10 linker histone)
- LIPT1 (lipoyltransferase 1)
- IL12A (interleukin 12A)
- EEF1G (eukaryotic translation elongation factor 1 gamma)
- AP1S1 (adaptor related protein complex 1 subunit sigma 1)
- DLAT (dihydrolipoamide S-acetyltransferase)
- NEDD4 (NEDD4 E3 ubiquitin protein ligase)
- RPS3A (ribosomal protein S3A)
- CDK6 (cyclin dependent kinase 6)
- PCDH9 (protocadherin 9)
- LGALS1 (galectin 1)
- PTP4A2 (protein tyrosine phosphatase 4A2)
- PSMA2 (proteasome 20S subunit alpha 2)
- DNM1L (dynamin 1L)
- ACTC1 (actin alpha cardiac muscle 1)
- AGTR1 (angiotensin II receptor type 1)
- POU3F1 (POU class 3 homeobox 1)
- ODC1 (ornithine decarboxylase 1)
- KRAS (KRas proto-oncogene, GTPase)
- FEZ2 (fasciculation and elongation protein zeta 2)
- ACTA2 (actin alpha 2, smooth muscle)
- TNNT1 (troponin T1, slow skeletal type)
- SOD1 (superoxide dismutase 1)
- COX7A2L (cytochrome c oxidase subunit 7A2 like)
- DUSP6 (dual specificity phosphatase 6)
- CLU (clusterin)
- CHRM2 (cholinergic receptor muscarinic 2)
